# prespliceosome (GO:0071010)

Organism: Caenorhabditis elegans
Source: WormEnrichr library Coexpression Predicted GO Cellular Component 2018
Set type: genes predicted for the term from their co-expression with genes already linked to it

Genes (87):
- F33H2.3 (Acidic leucine-rich nuclear phosphoprotein 32-related protein 1)
- nono-1 (NOPS domain-containing protein;RRM domain-containing protein)
- T19H12.2 (Acidic leucine-rich nuclear phosphoprotein 32-related protein 2)
- hlh-2 (Helix-loop-helix protein hlh-2)
- chaf-1 (Chromatin assembly factor 1 subunit A dimerization domain-containing protein)
- swsn-2.2 (SWI/SNF chromatin-remodeling accessory subunit 2)
- bud-31 (Protein BUD31 homolog)
- pola-1 (DNA polymerase)
- lin-53 (putative histone-binding protein lin-53)
- rsp-6 (putative splicing factor, arginine/serine-rich 6)
- ctr-9 (RNA polymerase-associated protein CTR9)
- baf-1 (Barrier-to-autointegration factor 1)
- rpb-12 (DNA-directed RNA polymerases I, II, and III subunit RPABC4)
- rtfo-1 (RNA polymerase-associated protein RTF1 homolog)
- rnp-2 (RRM domain-containing protein)
- cyb-1 (G2/mitotic-specific cyclin-B1)
- eme-1 (Crossover junction endonuclease MUS81;ERCC4 domain-containing protein)
- snr-6 (putative small nuclear ribonucleoprotein E)
- mis-12 (uncharacterized protein)
- swan-1 (WD_REPEATS_REGION domain-containing protein)
- lido-9 (Alcohol dehydrogenase transcription factor myb/sant-like protein)
- elb-1 (Ubiquitin-like domain-containing protein)
- csc-1 (Chromosome segregation and cytokinesis defective protein 1)
- rpb-10 (DNA-directed RNA polymerases I, II, and III subunit RPABC5)
- vps-72 (Vacuolar protein sorting-associated protein 72 homolog)
- ztf-11 (Zinc finger protein ztf-11)
- sftb-2 (PSP proline-rich domain-containing protein)
- kbp-2 (Mediator of RNA polymerase II transcription subunit 21)
- ham-3 (SWI/SNF chromatin-remodeling accessory subunit 1)
- rsp-2 (putative splicing factor, arginine/serine-rich 2)
- hpl-2 (Chromobox protein homolog hpl-2)
- sex-1 (Steroid hormone receptor family member cnr14)
- mrg-1 (Mortality factor related protein 1)
- rpb-6 (putative DNA-directed RNA polymerases I, II, and III subunit RPABC2)
- his-72 (Histone H3.3 type 2)
- tdp-1 (Tar DNA-binding protein homolog 1)
- snr-3 (Sm domain-containing protein;putative small nuclear ribonucleoprotein Sm D1)
- htz-1 (Histone H2A.V)
- rfc-3 (Replication factor C subunit 3)
- dnj-23 (J domain-containing protein)
- ceh-39 (Homeobox protein ceh-39)
- pqbp-1.1 (WW domain-containing protein)
- nrde-3 (Nuclear RNAi defective-3 protein)
- hda-3 (Histone deacetylase)
- bir-1 (Chromosomal passenger complex protein bir-1)
- mog-3 (Pre-mRNA-splicing factor CWC25 homolog)
- dpy-30 (Dosage compensation protein dpy-30)
- hel-1 (Spliceosome RNA helicase DDX39B homolog)
- tipn-1 (Protein TIPIN homolog)
- rpb-7 (DNA-directed RNA polymerase II subunit RPB7)
- sas-6 (Spindle assembly abnormal protein 6)
- snr-5 (putative small nuclear ribonucleoprotein F)
- wdr-5.1 (WD repeat-containing protein wdr-5.1)
- lin-65 (ML domain-containing protein;RING-type domain-containing protein;uncharacterized protein)
- asd-1 (RRM domain-containing protein)
- tba-1 (Tubulin alpha chain)
- cpf-2 (RRM domain-containing protein)
- bub-3 (Mitotic checkpoint protein bub-3)
- apc-11 (Anaphase-promoting complex subunit 11)
- ran-1 (GTP-binding nuclear protein ran-1)
- ung-1 (Uracil-DNA glycosylase)
- hrpa-1 (Heterogeneous nuclear ribonucleoprotein A1)
- cir-1 (CBF1-interacting co-repressor CIR N-terminal domain-containing protein)
- eelo-1 (Early ELOngation arrest)
- cdl-1 (Histone RNA hairpin-binding protein)
- snfc-5 (SWI/SNF Subunit INI1 DNA binding domain-containing protein)
- lsm-4 (putative U6 snRNA-associated Sm-like protein LSm4)
- hcp-6 (Condensin-2 complex subunit hcp-6)
- efl-1 (E2F/DP family winged-helix DNA-binding domain-containing protein)
- rnp-3 (RRM domain-containing protein)
- smo-1 (Small ubiquitin-related modifier)
- top-1 (DNA topoisomerase 1)
- zen-4 (Kinesin-like protein)
- mcm-4 (DNA replication licensing factor mcm-4)
- cdt-1 (CDT1 Geminin-binding domain-containing protein)
- crn-1 (Flap endonuclease 1)
- pcn-1 (Proliferating cell nuclear antigen)
- rfc-2 (Replication factor C subunit 2)
- snr-4 (putative small nuclear ribonucleoprotein Sm D2)
- rnp-5 (RRM domain-containing protein)
- mig-14 (Protein wntless homolog)
- mdf-2 (HORMA domain-containing protein;Mitotic spindle assembly checkpoint protein MAD2A)
- set-1 (Histone-lysine N-methyltransferase set-1;SET domain-containing protein)
- rsp-8 (RNA-binding protein;RRM domain-containing protein)
- rsp-4 (putative splicing factor, arginine/serine-rich 4)
- snrp-3 (U1 small nuclear ribonucleoprotein C)
- cyk-4 (Rac GTPase-activating protein 1)
